Set: PMC7251796-INI887411 Supplementary material2.xls-DEGs Of GSE94923-down-regulated Genes
Species: Homo sapiens
Database: Enrichr library Rummagene signatures
Study: PMC7251796, GSE94923
Set type: gene sets mined from supplementary tables of open-access papers
Resource: https://rummagene.com/

Labelled down (703):
ABHD3, ABRACL, ACBD5, ACOX1, ACSL4, ADD1, AGL, AGO4, AGTPBP1, AGTRAP, AKAP10, AKNA, AKT1, ALDH9A1, ANGPT1, ANKDD1A, ANKRD44, ANP32A, ANP32CP, ANP32E, AOAH, AOC2, AOC3, AP4E1, APAF1,
APBB1IP, APH1B, ARAP3, ARHGAP19, ARHGAP35, ARHGAP45, ARHGEF18, ARHGEF6, ARID1A, ARL3, ARL5A, ARMC10, ARRB1, ARSA, ARSG, ASB7, ASNSD1, ATE1, ATF7IP, ATL2, ATP7A, ATP8A1, AVIL, BAG4, BAZ1B,
BBX, BCLAF1, BEND7, BICD2, BLVRA, BLZF1, BMP2K, BPTF, BRCC3, BRD3, BRD8, BRI3BP, BRWD1, C2CD2L, CACYBP, CALML4, CAMK2G, CBFA2T3, CBL, CBR4, CBX7, CCDC112, CCDC146, CCDC88C, CCNG2,
CCNJL, CCNY, CD1D, CD47, CD48, CD9, CDH26, CDIPT, CDK12, CDK19, CDK5R1, CDS2, CEP104, CEP295, CEP43, CEP85L, CEP97, CETN3, CFAP70, CHD9, CHPT1, CHST11, CHST13, CHST7, CHURC1-FNTB,
CIAO2A, CINP, CIPC, CLCN6, CLEC2D, CLMN, CLPP, CLPX, CLTA, CNIH1, CNIH4, CNNM3, CNOT6L, CNPY3, COCH, COL13A1, COL18A1, COL9A3, COMMD2, COP1, COPS3, CREB3L2, CTAGE1, CTAGE15, CTAGE4,
CTAGE6, CTAGE8, CTAGE9, CTBP2, CUL4B, CX3CR1, CXCL5, CXCL6, CXCR1, CXCR2, CYB561, CYB5R4, CYBRD1, CYP26B1, CYSLTR1, DAPK1, DAPK2, DARS1, DCAF12, DCAF6, DCLRE1C, DCUN1D1, DDHD1, DDX20, DDX28,
DEF8, DGCR2, DGKZ, DGLUCY, DHFR, DHFR2, DHTKD1, DICER1, DMRTC2, DNAAF4, DNAJA2, DNMT3A, DOCK11, DOCK5, DPEP2, DPEP3, DPY30, DRC12, DTX4, DUS2, DYRK2, EBAG9, EEPD1, ELAPOR1, ELMO1,
ENKD1, ENTPD1, EPB41, ERBIN, ERCC6L2, ESYT1, FAM111A, FAM117B, FAM168A, FAM174A, FAM216A, FAM217B, FAM43A, FAM78A, FBXL14, FBXL20, FBXO9, FCHO1, FCMR, FGL2, FIG4, FLCN, FLI1, FMNL3, FNTB,
FOXN2, FRA10AC1, FRY, FUNDC1, G6PD, GAB1, GALNT7, GAPT, GAPVD1, GAS7, GATAD1, GATAD2A, GATAD2B, GCM1, GDE1, GDPD3, GHRL, GID4, GLMP, GLT1D1, GLT8D1, GOLPH3L, GPAM, GPATCH1, GPR155,
GPR157, GPR19, GPR27, GPRIN3, GPSM2, GPX7, GRAMD1C, GSE1, GSK3B, HAUS1, HAUS4, HDAC5, HDGF, HEATR5A, HENMT1, HEXA, HEY1, HHEX, HMGN5, HOMER3, HSD17B4, HSDL2, HSPBAP1, HVCN1, IARS2,
IFFO1, IGF2R, IKBIP, IL16, IMPA2, ING1, INTS3, ISCA2, ISL2, ISOC1, ITGA4, ITGAE, ITGAL, ITPK1, ITPKB, JADE2, JAK1, JKAMP, KBTBD4, KBTBD7, KCNAB2, KDM1B, KIAA0319L, KIAA0513, KIAA0753,
KIAA0930, KIAA2013, KIF27, KISS1R, KLF13, KLHDC8B, KLHL21, KLHL22, KLHL24, KLHL8, KPNA6, KPNB1, KRT23, LAMTOR4, LCAT, LDLRAD4, LEP, LETM2, LILRA1, LILRA2, LILRA3, LILRA4, LILRA6, LILRB1, LILRB2,
LILRB5, LIN7A, LMO2, LNPEP, LPCAT4, LPGAT1, LPXN, LRFN1, LRRC37A, LRRC37A2, LRRC37A3, LRRC37B, LRRC4, LRRC57, LRRK2, LTBP2, LXN, LYRM4, MAB21L3, MAFB, MAP3K3, MAP3K5, MAST3, MAVS, MBOAT2,
MBTD1, MCFD2, MCTS1, MDM2, ME2, MED25, MEGF9, MFAP3L, MGAT4B, MIA2, MIB1, MICALL1, MIS18BP1, MLXIP, MNDA, MNT, MOSPD2, MPEG1, MPP7, MPPE1, MPZL1, MRGBP, MRPL34, MRPL52, MRPS15,
MS4A6A, MS4A6E, MSRB2, MTERF2, MTFMT, MTHFR, MTM1, MTMR1, MXI1, MYO5A, NAA16, NAA50, NACC2, NATD1, NCBP3, NCK2, NCKAP1L, NCOA1, NCOA7, NDC80, NDE1, NDUFB1, NDUFB6, NDUFS8, NF1,
NFATC2IP, NFATC3, NFIC, NHS, NINJ2, NIT1, NLRX1, NMRAL1, NOL4L, NPEPPS, NPHP3, NPL, NPRL2, NQO2, NSD3, NT5DC1, NUDT3, NUMB, NUP214, NUP43, NUP50, OAZ2, OGFRL1, OGT, OMA1,
OMG, ORC2, OTULINL, OXA1L, OXR1, P2RX1, P2RY10, PAPOLG, PARD6B, PARP16, PARP8, PATZ1, PAXIP1, PBLD, PCGF5, PCM1, PCMTD2, PDE3B, PDK3, PDZD8, PECAM1, PEX13, PF4, PF4V1, PFKFB4,
PGGT1B, PGM2L1, PHC1, PHF3, PIAS4, PIGB, PIK3C3, PINK1, PKN2, PLEKHG3, PLEKHM3, PLOD1, POLD3, POLR3K, POU2F2, PPFIBP2, PPP1CC, PPP1R12B, PPP1R3E, PPP2R5A, PPP3CA, PPTC7, PRIMPOL, PRKAG2, PRKCB,
PRMT2, PROC, PRORP, PRR11, PRR12, PRRC2B, PRRG4, PSME3, PSMG2, PSRC1, PTP4A3, PUS7, PXN, PYHIN1, RAB40C, RABGAP1L, RACGAP1, RAF1, RAP1A, RAP1GAP2, RASA3, RASAL3, RASGRP2, RBBP4, RBL2,
RBP7, RCOR3, RCSD1, RDH5, REPS2, RERE, RETREG3, RHOQ, RHOT1, RINT1, RMDN2, RMI1, RNASE6, RNF125, RNF130, RNF144B, RNF169, RNF216, RNF44, RPA1, RPAP3, RPGRIP1, RPRD2, RPS6KA1, RPS6KA3,
RPS6KA5, RSBN1L, RSF1, RSPH3, RUBCN, S100PBP, SAMTOR, SANBR, SAP30, SAP30L, SASH3, SAXO6, SCAP, SCML4, SCYL1, SEMA3C, SEMA4D, SEMG1, SEMG2, SENP6, SENP7, SERAC1, SET, SETSIP, SF3B1,
SGTB, SH2D3C, SH3KBP1, SHISAL2A, SIGLEC10, SIGLEC11, SIGLEC16, SKP2, SLC17A5, SLC23A2, SLC24A4, SLC25A45, SLC30A1, SLC35E3, SLC38A10, SLC40A1, SLC66A1, SLC67A2, SLC6A16, SLC7A6, SLC7A7, SLC9A7, SLFN12, SLFN12L, SLMAP,
SMAD7, SMAP2, SMCR8, SMIM26, SMIM7, SNAP23, SNRNP25, SNX1, SNX18, SNX27, SOCS5, SOFU1, SOS1, SPDYE4, SPECC1, SPG21, SPOP, SPOPL, SQSTM1, SREK1, SRPK2, SRSF1, SSH3, SSPN, ST3GAL2,
ST6GALNAC2, ST8SIA4, STIM1, STK4, STX6, SULT1A1, SULT1A2, SULT1A3, SULT1A4, SUPT20H, SUSD3, SYNJ2, TACSTD2, TADA2B, TAF4, TASOR, TATDN3, TBC1D1, TBC1D10C, TBC1D2B, TCP11L2, THAP11, THOC5, THYN1, TIAL1,
TIGD3, TIMP2, TIPE1, TJP2, TKT, TLR8, TMC6, TMC8, TMCC1, TMED8, TMEM14B, TMEM14C, TMEM14DP, TMEM14EP, TMEM268, TMEM63A, TNK2, TNRC18, TOPORS, TOX2, TP53INP1, TRANK1, TRAPPC12, TRAPPC13, TRERF1,
TRIM13, TRIM24, TRIM50, TRIM8, TRIOBP, TRPV1, TRRAP, TSHZ3, TSPAN13, TTC22, TTC9, TUBGCP3, TUT4, TXNDC15, TXNDC17, UBE2E3, UBE2Q1, UBR2, UBXN6, UCP2, UGGT1, UHRF1, UIMC1, UNC119B, UPF2,
VAV3, VCPIP1, VPS13C, VPS26B, VPS37A, VPS41, WAC, WDR91, WDSUB1, WLS, WNK1, WRAP73, XPNPEP3, YEATS2, YPEL2, ZBTB26, ZBTB34, ZBTB4, ZBTB44, ZBTB47, ZC3H4, ZC3HAV1L, ZCCHC8, ZDHHC18, ZFP91,
ZKSCAN3, ZKSCAN4, ZMYM6, ZNF106, ZNF117, ZNF182, ZNF185, ZNF281, ZNF362, ZNF395, ZNF467, ZNF490, ZNF516, ZNF585A, ZNF585B, ZNF595, ZNF652, ZNF708, ZNF716, ZNF718, ZNF726, ZNF728, ZNF732, ZNF8, ZNF878,
ZNF90, ZNRF1, ZYG11B
